microRNA set: TYROBP Causal Network
Species: Mus musculus
Database: miEAA, miRPathDB WikiPathways mature

microRNAs (6):
- mmu-miR-2139
- mmu-miR-5130
- mmu-miR-135a-2-3p
- mmu-miR-3081-3p
- mmu-miR-27a-3p
- mmu-miR-501-5p
